negative regulation of rDNA heterochromatin formation
Macaca mulatta, Gene Ontology annotations

Any process that decreases the rate, frequency, or extent of ribosomal DNA heterochromatin formation.

Identifier: GO:0061188
Synonyms: negative regulation of ribosomal DNA heterochromatin assembly; negative regulation of ribosomal DNA heterochromatin formation
Parent terms: is a negative regulation of heterochromatin formation; is a regulation of rDNA heterochromatin formation
Regulates: negatively regulates rDNA heterochromatin formation
Aspect: biological process
Evidence codes: IEA electronic annotation

Genes annotated directly (2):
- PHF8 (PHD finger protein 8): involved in, IEA
- PHF2 (PHD finger protein 2): involved in, IEA
